Phenotype: impaired behavioral response to methamphetamine
Species: Mus musculus
Database: Mouse Genome Informatics, Mammalian Phenotype annotations of single-gene genotypes
Description: decreased sensitivity to methamphetamine resulting in a behavioral response, such as induced hyperactivity or stereotypic behavior, or increased dosage threshold for the appearance of the behavioral response
Identifier: MP:0031304
Synonyms: attenuated behavioral response to methamphetamine; attenuated behavioural response to methamphetamine; impaired behavioural response to methamphetamine
Parent terms: is a abnormal behavioral response to methamphetamine

Genes whose perturbation gives this phenotype (1):
- Hnrnph1 (heterogeneous nuclear ribonucleoprotein H1): Hnrnph1<em1Lagbu>/Hnrnph1<+> PMID:26658939
